Organism: Homo sapiens
Source: Probes & Drugs

Targets (17):
- ALDH1A1 (aldehyde dehydrogenase 1 family member A1): biochemical pActivity 4.9
- APBA1 (amyloid beta precursor protein binding family A member 1): biochemical pActivity 5.04
- CACNA1B (calcium voltage-gated channel subunit alpha1 B): biochemical pActivity 5.04
- FBXO3 (F-box protein 3): biochemical pActivity 4.85
- FFP: biochemical pActivity 5.15
- KEAP1 (kelch like ECH associated protein 1): biochemical pActivity 5.82
- KMT2A (lysine methyltransferase 2A): biochemical pActivity 5.55
- L3MBTL1 (L3MBTL histone methyl-lysine binding protein 1): biochemical pActivity 4.7
- MAPT (microtubule associated protein tau): biochemical pActivity 4.9
- MEN1 (menin 1): biochemical pActivity 5.5
- NFE2L2 (NFE2 like bZIP transcription factor 2): biochemical pActivity 5.82
- PKM (pyruvate kinase M1/2): biochemical pActivity 4.95
- POLB (DNA polymerase beta): biochemical pActivity 4.45
- RECQL (RecQ like helicase): biochemical pActivity 4.4
- RGS12 (regulator of G protein signaling 12): biochemical pActivity 5.0
- TGR: biochemical pActivity 5.2
- USP2 (ubiquitin specific peptidase 2): biochemical pActivity 4.95

Compound: PD148422
